Organism: Homo sapiens
Source: miEAA, miRWalk GO mature

microRNAs (61):
- hsa-miR-130a-3p
- hsa-miR-335-5p
- hsa-miR-324-5p
- hsa-miR-940
- hsa-miR-425-3p
- hsa-miR-92b-3p
- hsa-miR-877-3p
- hsa-miR-34a-5p
- hsa-miR-744-5p
- hsa-miR-93-3p
- hsa-miR-128-3p
- hsa-miR-326
- hsa-miR-125b-5p
- hsa-miR-615-3p
- hsa-miR-361-5p
- hsa-miR-378a-5p
- hsa-miR-129-5p
- hsa-miR-146b-5p
- hsa-miR-1226-3p
- hsa-miR-484
- hsa-miR-330-5p
- hsa-miR-328-3p
- hsa-miR-22-3p
- hsa-let-7b-5p
- hsa-miR-26a-5p
- hsa-miR-1296-5p
- hsa-miR-149-5p
- hsa-miR-378a-3p
- hsa-miR-19b-3p
- hsa-miR-92a-3p
- hsa-miR-423-3p
- hsa-miR-192-5p
- hsa-miR-30d-5p
- hsa-miR-10a-5p
- hsa-miR-324-3p
- hsa-miR-302c-3p
- hsa-miR-652-3p
- hsa-miR-100-5p
- hsa-miR-26b-5p
- hsa-miR-20a-5p
- hsa-miR-331-3p
- hsa-miR-339-5p
- hsa-miR-10b-5p
- hsa-miR-296-3p
- hsa-miR-197-3p
- hsa-miR-130b-5p
- hsa-miR-7-5p
- hsa-miR-505-3p
- hsa-miR-19a-3p
- hsa-miR-16-5p
- hsa-miR-25-3p
- hsa-miR-18a-3p
- hsa-miR-183-5p
- hsa-miR-221-3p
- hsa-miR-215-5p
- hsa-miR-21-5p
- hsa-miR-181c-5p
- hsa-miR-193b-3p
- hsa-miR-93-5p
- hsa-miR-17-5p
- hsa-miR-106b-5p

microRNA set: GO0045906 negative regulation of vasoconstriction
